Organism: Drosophila melanogaster
Source: Alliance of Genome Resources disease annotations
Evidence codes: IEA electronic annotation

Associated genes (2):
- nej (nejire): implicated, CEA (P{lacW}nej<P>) PMID:33807238 | implicated via orthology, IEA based on CREBBP (Hsa), Crebbp (Mmu), EP300 (Hsa)
- nudE (nudE): implicated, CEA (P{GD15226}unspecified) PMID:32579612

Disease: Rubinstein-Taybi syndrome
A syndrome characterized by short stature, moderate to sever intellectual disability, distinctive facial features and broad thumbs and first toes.
Identifier: DOID:1933
Synonyms: broad thumb-hallux syndrome; broad thumbs and great toes, characteristic facies, and impaired intellectual development; broad thumbs and great toes, characteristic facies, and mental retardation; CREBBP-RELATED CONDITION; CREBBP-RELATED DISORDER; RSTS
Parent terms: is a autosomal dominant disease; is a chromosomal deletion syndrome; is a intellectual disability; is a dysostosis; is a Multiple Abnormalities; is a Craniofacial Abnormalities
